Gene set: PMC9388621-41598 2022 17111 MOESM1 ESM.xlsx-DOWN M4 1-Symbol
Species: Homo sapiens
Database: Enrichr library Rummagene signatures
Study: PMC9388621
Set type: gene sets mined from supplementary tables of open-access papers
Resource: https://rummagene.com/

Labelled down (1278):
LY75-CD302, FAM13A, ELF5, POF1B, VPS37D, PER2, SFRP5, DNASE1, KRTAP1-1, ADSS1, RASEF, PEG3, CSNK1G1, CRNN, PWWP2A, PLSCR4, SENP2, LDAH, FAM228B, CYP11A1, RMDN3, ACAD11, KRT27, AXDND1, CLMP,
MCEE, PPP1R36, EHHADH, SLC16A14, MOSPD1, ANKRD35, MINDY1, RABEP2, TGM5, CNST, HSD17B12, DKK2, VIPR2, HSD3B2, MYCLP1, HACL1, TNS1, NUDT6, FA2H, MUSTN1, VPS13D, LNPEP, GDPD3, PRUNE2, CIDEA,
RSPO1, EPHX2, LNX1, PIGR, AS3MT, MLPH, PDE1A, KRTAP9-3, RNF157, ABAT, ROBO2, KDSR, ZNF608, MYH11, EMP2, KIAA0408, TBC1D32, GJB3, TFEB, ARMC12, LAMA2, N4BP2L1, GCOM1, ZC3H6, ATG13,
PIK3C2G, HINT2, ITPR1, ZNF395, ST3GAL5, ZNF652, SLC35F3, IRX4, ANGPT4, RNF146, FAIM, MAFF, SLC39A2, TTLL10, FKBP5, GATM, HDAC11, SELENOP, KRT35, STOX2, RNF128, NUPR2, SLC25A20, NT5E, NFATC1,
CEP85L, PROCA1, GPM6A, LIPM, KRT82, GPAM, LHX2, CEP290, CLDN3, ANKRD65, MAP3K14, KIT, SRGAP3, KRTAP1-4, KRTAP1-5, ACO1, KRT19, APOA1, INPP5K, TUFT1, PIGZ, ABHD12, UVRAG, SYBU, LONRF1,
SNX29, POU3F1, STK36, CERS2, DGAT2L6, NR1D1, DCAF15, CDKL2, THRA, DHRS3, NEUROD2, GFRA1, ZDHHC9, EPB41L4B, IRX6, EPS8L3, CCN5, CIART, TLN2, RASGEF1B, TTC7A, AKR7L, FGFR1, JPH4, SENP1,
NFE2L3, CREBRF, EMB, SLC7A8, CDR2, RNF43, FBXO32, CEP112, GPRC5D, CBLIF, HNMT, IQCK, GABARAPL2, TENM1, FASN, CASD1, USP20, SLC9A9, ACVR2B, SGPP1, AKAP8L, NAALADL2, TMEFF2, CYP27A1, CCL27,
CCL24, AGTPBP1, SPR, NPR1, ARRDC2, SECISBP2L, ADAM15, HAL, TCAIM, FMO3, CALCOCO1, GGACT, SETBP1, TSC22D3, WFDC2, CACNA1D, TDO2, FAM234A, ERCC6, NXPE3, PENK, PLBD1, CDKL5, CLIP4, MPIG6B,
RAB30, MAOB, CASZ1, CPQ, CERS5, PTER, VTCN1, CPEB3, IL1R2, RIC3, CNKSR2, AP1AR, HSPB6, TMEM278, CPEB1, ZNF235, MLLT3, BEND5, KRT80, DDRGK1, ANO3, B4GALT6, PSAPL1, STAU2, S100A7,
LZTS2, SFI1, PAIP2B, LFNG, PXMP4, PDLIM2, ACSF2, FOXO1, OXR1, CAVIN4, NAA16, PNPLA2, PAQR3, BTC, UNC93B1, BHLHE41, E4F1, KLK14, ACP6, STAB2, SLC25A34, TMTC1, SPINK7, ABCB9, ARL6,
SEC14L4, KLHL29, NDRG4, RHBG, ANGPTL4, FDX1, CATSPERG, VAMP2, ASH1L, C2CD2, RNF180, HMGCS2, NRG4, JAKMIP3, PCOLCE2, PRODH, CDH4, IRAK2, KIFC3, RHBDD1, AKAP7, DIPK2A, GUCY1A1, TGFBR3, ADNP2,
MAB21L4, CIRSR, KRTAP9-6, KIF21A, PIGV, VIPR1, S100A3, SLC46A2, DSG2, CAV1, ZNF609, STXBP5L, DEPP1, KRT75, ASAH1, AK4P3, ATP13A5, LIPK, CYB5R3, FBXO44, LYSMD2, FRY, SLCO2B1, CEACAM1, CTSF,
EPS8L1, PHTF1, CCDC66, ST8SIA1, TSPYL4, EPCAM, B3GALT4, MARVELD3, PCK2, BCHE, CPE, ADIG, ENPP1, ANKH, CLSTN3, USP30, MOXD1, IFT81, STMN2, EEPD1, TCTN2, CRTAC1, CX3CL1, SDR16C5, PLXDC1,
TSHZ1, SIN3A, NRGN, ITGA7, CCDC120, BCAT2, ENKD1, COP1, HEPHL1, MAPRE3, RUNDC3B, FSD1L, GSDMA, PLCB4, TMEM229B, KCNMB1, KANK4, NCKAP5, MLXIP, PDK4, SMARCA2, TTC38, ARHGAP32, SEPTIN4, FGF21,
PSG9, POLR2M, PLEKHA6, ADORA1, ITIH5, PEX3, GATA3, HSPA1L, PHYHD1, PSG7, AKR1C3, ZBTB4, MTHFR, ARHGEF19, SHISA2, UTRN, SOX5, CEACAM5, CEP128, TRABD, SORBS2, C1QTNF7, CDCA7L, BTBD3, SPINK6,
GPR37, FYB2, CCND3, ACY1, RALGPS1, CRISP3, DBT, PHYKPL, ACOT1, HEATR5B, ACAD8, SCUBE2, LGALS3, ARL4A, CITED2, ARHGAP6, NR3C1, DNAJA4, S100A7A, EFS, POPDC3, SLC45A4, IGFBP1, ACSM1, GRB14,
ARSB, ATP1A2, IZUMO4, TCTA, ACE2, LMBRD2, AOX1, MFAP4, SCGB2A1, ENPP3, ENPP4, TMEM102, BCL7A, ACSS2, MGLL, PGRMC2, ACVR2A, AKR7A2, SRCIN1, TMUB2, INHBB, KRT86, WASF3, CALCOCO2, KRTAP3-3,
EVC2, ENGASE, LRRC17, TET1, SPSB3, FAR2, STARD5, SULT1C4, TCF12, AMACR, PDE5A, TATDN1, SLC31A2, MLYCD, CCDC57, KLF15, WIF1, LRRC24, GSN, SPINT2, ZBTB16, FMO2, SLC6A1, ACOT2, SLC10A5,
SORL1, NDNF, HOXC8, KLHL22, CDK3, PRLR, GGT6, PCCA, PGM5, RETREG2, HOPX, SLC36A2, TPPP, GLT8D2, CES4A, FAM181B, SMOC1, SLC25A32, ITPR2, RRAGB, CGNL1, REV3L, PDK2, ZMIZ2, ZFPM2,
ENDOU, PIK3IP1, ZDHHC1, SHLD2, JMJD7-PLA2G4B, ACP3, S100A13, DAPL1, SPRY1, VPS9D1, SFMBT1, PLP1, ZNF318, RHPN2, GIGYF1, BAZ2B, ADGRL1, KRTAP12-3, SPTLC3, PPM1D, SGK2, RALGAPA2, LIN7B, NKAPL, KRT18,
SREBF1, SCN4B, THRSP, LRRN4CL, ACAD9, GCNT4, FBP2, RBL2, ASB11, DYNC1I1, GRB7, TAF1C, CABIN1, CBS, EPHX1, CES3, IRX5, SERPINA12, TYRO3, FBXO2, HIRIP3, DMAC2L, SLC46A1, SLC37A2, CGN,
PKIB, HDAC10, POSTN, PEX16, TRIM2, DYNLRB2, CERS4, SYT1, SASH1, PSG6, IL20RA, RAMP1, PRSS8, BMP4, AUH, CCL26, GNAO1, DHRS7B, PER1, NEK1, MYOC, ECH1, ADGRA3, TLCD1, CHD6,
OFD1, SERPINB7, LIPH, PRPF40B, SP140L, CA5B, THYN1, ECI2, ISM1, TRPV6, POR, COCH, EFNA5, KRT7, PCCB, MCFD2, KCTD6, ZNF438, KRT8, MGST1, ZNF362, TP53I13, SLC38A3, TMEM268, MT4,
ALOX5AP, ISOC1, CRACD, DNASE1L2, BNIP3L, ERMP1, PON3, ARHGEF28, MBTD1, PARD3B, HACD3, MCRIP2, FUZ, GRAMD1C, BLTP1, TIMP4, AKR7A3, XPC, EYA1, PLXDC2, SERPINA1, NPNT, TARS3, ITPKB, TANC1,
FBXO25, CALB1, ATP6V0A4, FAM149A, CCDC85A, CTTNBP2, GDAP1, SLC6A15, MBOAT2, DACH1, ACER3, SARDH, CALY, ALOX12B, ZNF366, MBP, PATZ1, KCNK2, HSPB7, TMBIM6, RNF169, SMIM19, GAN, OTOR, BRD3,
ALOXE3, NPY5R, REEP6, KRT72, NUDT12, ALDH2, SLC22A5, SULT1C3, TSHZ2, AGTR1, FGFBP1, MYOM1, PDK3, BCO2, MFAP5, CYSRT1, TLR5, PLN, LRRIQ1, CPVL, CKM, CBLN2, LY6G5B, FHL1, VRK3,
SPSB2, SLC29A1, ABCA1, ECHDC2, ACAD10, LRRN2, SMIM5, PIKFYVE, BOC, RASSF9, PDZK1P1, PRR15L, MGST2, LTF, OTOP1, CREG1, MCCC1, HACD2, IP6K2, LAMB2, PEX5, GSTT2B, KANK2, ATXN3, MYCN,
RASD1, UBXN7, KRTAP3-1, NME4, MSRB2, SCARB1, ATG14, CLDN10, MTUS1, PLA2G4B, AK4, SLC16A13, ABHD4, PSG4, PDZRN3, TRIM63, AKR1C2, DIPK1B, SLC6A20, PSPH, PIGS, PSG3, FST, CCDC191, SMPD1,
SH3BGR, DYRK1B, GINM1, THEM5, NKD1, KRT81, ACADSB, TRIM24, ELOVL3, ANGPTL1, CRPPA, ALDH1A1, MPZ, USP53, SLC12A7, TRMT9B, MITF, GGH, PHGR1, LHFPL5, RSBN1, PPM1K, ASB2, TMOD2, ELOVL7,
PAK3, IL38, CHD1L, DLX5, ERMARD, GCNT1, SRM, KRTAP9-8, CCDC30, SLC30A3, PSG8, NTRK3, ME1, NOVA1, FGF22, CHODL, MCF2L, SOX10, TSACC, AVL9, ZBTB41, PYGB, SATB1, CYP2U1, MACROD1,
EPB41L3, OSBPL1A, ADIPOR2, PPP1R1B, FABP9, CHST1, TELO2, NTRK2, TIPE1, ZFP36L2, CLDN8, ZKSCAN8, DRC1, DDAH2, RETREG1, NFIB, FITM2, KRT26, PLA2G6, ST7L, KRT84, TSKU, QPCT, FCGRT, ATP13A4,
GSTT2, TLR3, DOCK11, KMT5B, TSPAN4, CEACAM6, S100A7P3, APOE, CLDN1, KRT32, TULP2, SPATA7, ECHS1, PIGL, QRFPR, ODAD4, CAT, SLC37A4, SCGB2A2, ASPH, NEK7, LRAT, MLF1, ADGRG6, BMAL1,
CALCA, STX19, PNLDC1, TUBA8, JADE2, PLEKHF1, HAND2, SORBS3, NOS1AP, GPLD1, IDNK, OGN, IQCB1, NFAT5, NOXA1, AKR1C1, CNTFR, MTUS2, SLC19A3, AKAP12, ARHGAP10, KAT8, KMT2C, GJB1, CYP2B6,
KRTAP9-7, JAG2, MYO9A, MYCL, DMTF1, KRTAP12-2, ANAPC2, CHRDL1, SOAT1, REEP5, SCRN3, GPRIN2, SUN2, HADH, KRT78, RBM48, DUSP28, SUSD4, ZFP57, PPIP5K1, ATOSA, DES, DNAJC6, PLLP, TFAP2B,
MSRA, MBOAT7, N4BP3, RNASE4, NFIX, C4B_2, DTX2, SMARCD1, C4B, TTC39B, MAP1LC3A, KLK5, SLC35D3, TXNIP, GNG4, FNDC4, IQCE, DECR1, COX4I2, GATD3, PIERCE2, IRX1, LONRF3, TENM4, MAT1A,
FXYD1, LYPD5, SPRY2, ARHGAP24, CLPX, GNAL, GAL3ST1, DMKN, SHPK, RXRG, SP140, GPC4, CHRNE, ELOVL4, POLR3GL, GPD1, EFEMP1, FHOD3, CFAP69, GALNT15, SULT4A1, LCN2, GPR155, AKR1C4, MOSPD2,
ACSL1, RORA, FRMPD1, FGL1, GFRA4, MUC15, OTX1, CDK18, SDR9C7, GABRP, CYP4F3, ETFRF1, CYP17A1, SLC6A2, GFRA3, KRTAP9-4, BSCL2, PLIN2, URAD, KLHL26, HP, LGR4, SMPD2, IL20RB, SLC16A11,
HSD3B1, TLE2, WDFY3, KCTD4, ADGRG1, PMM1, ETNPPL, TCP11L2, KAT6A, ORMDL3, PRDM8, PALD1, BEX2, CARD14, JMY, ZNF853, DDHD1, SLC9A2, FCHO1, EFCAB7, MBTPS2, MATN2, ACOT7, ANXA9, MIA,
GLUL, CCSER1, GPR173, NAB2, ABHD5, RFTN2, MCTP1, SLC15A1, ABHD10, IDE, KERA, C2CD3, PRR15, ACSL3, METTL27, ID2, CD55, OSR2, SPIDR, NFIA, IRAK1BP1, PPFIA3, SESN1, RIN2, SLC6A4,
RXRA, KRT15, APOD, ABHD1, SACK1D, ENTREP1, COQ8A, CSNK2A2, RPS6KA5, BFSP1, CROT, PDZD2, THNSL2, AQP9, NPR3, JPH1, ZNF8, ZAR1L, PPT2, MIMS2, KRTAP1-3, AHNAK2, EMC9, HOXC13, DPY19L4,
MYZAP, SUSD2, HLF, CIRBP, KRTAP9-9, CEACAM7, EPHX3, AFTPH, BCKDHB, CPM, KLF11, KRT2, NPY1R, BEX1, SLC34A2, MOGAT2, HOXD11, SSPN, TEX264, ST3GAL6, SMAD9, CRCT1, APPL2, KAZALD1, DOP1B,
ACSBG1, CD36, SMPD3, TAX1BP1, FRMD3, FAM234B, KRTAP9-2, F3, FBP1, CENATAC, NGEF, ACKR4, SYNE2, KCNMB4, MAP1B, SPINK5, SDCBP2, NECAB3, GABARAPL3, SETMAR, TPRG1, TMCC3, CLYBL, TPP2, OSR1,
PTGS1, PRRT1, KDM3B, LY75, MKS1, BCL11B, RDH16, KRT28, UNC13D, FKBP15, ABCG2, KRT73, FBXL3, GJB4, ASAP1, GK5, FYCO1, IKZF2, LYST, BCL6, LIX1, NAMPT, IDH1, PCP4, PACSIN1,
TIMP3, ACYP2, TSGA10, ECHDC1, ATP6V1B1, GPNMB, ALMS1, AADACL3, ETV5, NEK3, ZPBP, PCNT, TMOD1, TMEM42, AMIGO2, TCEA2, MEOX2, LARGE2, KRT23, PIK3R1, DZIP1L, ZNF287, PDCD7, PTCH1, ATP6V1C2,
ADGB, PIGP, SYNM, DNAJC12, UST, ACAT1, SMARCD3, SNX29P2, GCDH, PLCE1, ASCC1, RHPN2P1, CSPP1, FAM167A, ALCAM, ABTB1, SNAI3, ZRANB1, PTH1R, DLK2, TMEM117, SLC25A33, TMEM43, DESI1, ZNRF3,
KRT79, LPAR2, VEGFD, HYI, AMOT, CAMTA1, APTX, NIBAN1, LIPN, OTULINL, FBXL20, LIFR, ALDH1L2, RBPMS2, EXPH5, EDN1, SLC39A6, KLHL24, RBM24, SIRT3, ADHFE1, KRT33A, MYOZ1, ATP4A, CELF4,
TMEM86A, SGPL1, FAAH, PPARG, FMN1, GLI3, GAS6, SFXN5, TLCD5, CA6, CPA4, CEP126, MECP2, RPRD2, KDM7A, RHBDD2, ITPRID2, SLC26A7, TMEM164, CLMN, TMEM107, CST6, SALL2, GPD1L, DAPP1,
FMO5, AGRN, USP28, ANK3, KLHDC3, ACSS3, CRISPLD1, PLPP6, TCHHL1, PLA2G7, RADIL, ICE2, ADAMTS19, ZNF667, LRIG3, RBM47, FAABTP, KRT40, CCDC190, PTDSS1, DNAI7, FOXP2, MOB3B, EZH1, RNF150,
SLC16A7, GHR, PLA2R1, SERPINB10, ADAMTSL3, TAB2, SLCO3A1, HPR, ID4, FAH, RPIA, DBP, HECTD4, ABCA5, STRIP2, SLC27A4, KCNK7, SLC60A1, HBP1, TRIM65, FGF18, ZFP62, GABARAPL1, CXCL9, PCNX4,
LDOC1, FANK1, INO80D, MMP7, DST, UBE2T, CYP8B1, UBN2, CREB5, HSD17B13, MTOR, SLC22A17, MACROH2A2, FGF13, OS9, PADI3, EGLN3, ENO4, CAPN5, ATP2B2, ABCC5, USP2, EPG5, RORC, PCDHAC2,
AADACL4, EFHD1, HEY1, PDZK1, LY6G6D, APLF, LGI1, PSG1, BBOX1, B3GALT2, IGIP, FADS6, ALDH3A2, CD300LG, HES2, C4A, SPEF2, SPP1, OCLN, CALHM4, PTPRU, ACOX2, MMUT, MPPED2, NUPR1,
SLC40A1, CA13, EIF4E3
